Organism: Homo sapiens
Source: Rat Genome Database disease ontology annotations
Evidence codes: IAGP association of genotype and phenotype

Genes annotated directly (1):
- PRODH2 (proline dehydrogenase 2): IAGP from ClinVar; IAGP from OMIM

Disease: hydroxyprolinemia
An amino acid metabolic disorder that is characterized by elevated hydroxyproline levels, caused by a deficiency of the hydroxyproline oxidase enzyme resulting in deficient degradation of hydroxyproline, and that has material basis in homozygous or compound heterozygous mutation in the proline dehydrogenase-2 (PRODH2) gene on chromosome 19q13.
Identifier: DOID:0051100
Synonyms: 4-Hydroxy-L-Proline Oxidase Deficiency
Parent terms: is a autosomal recessive disease; is a amino acid metabolic disorder
